Disease: X-Linked Emery-Dreifuss Muscular Dystrophy
Species: Homo sapiens
Database: DisGeNET, curated associations
UMLS: C0751337
Class: Disease or Syndrome

Associated genes (7):
- EMD (emerin): score 0.80; CTD, GENOMICS_ENGLAND, ORPHANET, UNIPROT; 6 papers
- MYH7 (myosin heavy chain 7): score 0.70; CTD, GENOMICS_ENGLAND, ORPHANET, UNIPROT; 3 papers
- LMNA (lamin A/C): score 0.33; CTD; 3 papers
- FHL1 (four and a half LIM domains 1): score 0.30; ORPHANET; 0 papers
- SYNE2 (spectrin repeat containing nuclear envelope protein 2): score 0.30; CTD; 0 papers
- SYNE1 (spectrin repeat containing nuclear envelope protein 1): score 0.30; CTD; 0 papers
- TMEM43 (transmembrane protein 43): score 0.30; CTD; 0 papers
